ZNF497 (zinc finger protein 497)
Homo sapiens, ChEA3, GTEx co-expression library

Content: the 300 genes whose expression follows the factor's most closely across GTEx samples

Co-expressed genes (300):
ZNF334, LINC02449, SYNE4, PCNX2, MORN1, HECTD4, RBM4B, KCNC3, DENND6B, RABL2B, C10orf95-AS1, PCLO, MAPK8IP3, MATCAP1, MKRN7P, TMEM120B, VARS2, ZNF157, FBXO44, ZNF512B, CROCCP3, LINC00665, TBC1D24, HCN3, CELSR3,
ING5, UNC80, STXBP5L, TUBGCP6, GRIPAP1, MZF1, CRTC1, ABCB8, PRRT2, AMER3, EME2, SCN8A, DISP2, TRMT9B, FRMPD3, ZC3H7B, P4HTM, SRGAP3, PCDHA6, RIC3, ZGLP1, GPRASP1, SSPOP, OGDHL, LZTS3,
PCDHA11, KNDC1, MAMDC4, PRR36, CTBP1, SYT14, UNC79, RNF170, KHDC1, RAB26, GNB5, ARK2C, PPIP5K1, MIR770, DFFB, MTERF4, LRRC74BNL, PCDHA2, TMEM25, CARMIL3, XKR7, PDZD7, C2orf15, ZNF493, SNRNP70,
DGCR5, TRIM46, C2CD5, CACNA1B, PCDHA8, ZNF862, STXBP1, ACAP3, AP3B2, ENO2, RTL5, TAS2R4, SALL2, SLC8A2, SYT9, MYT1, FAM86B1, PPM1H, TTC3, MAP3K12, SRRM3, UBAP1L, SPTBN4, ADAM22, SLC25A14,
SPIN3, NAT14, EML5, ZFYVE28, NEIL1, OSGEP, KCND2, CELF3, CLSTN3, ZNF540, SLC10A5, WDR17, SYNE1, SLC2A11, GPR148, KIFC2, CALN1, ZNF793, NDUFA6-DT, LHFPL4, GRIN2C, MMP24, TMC2, CCDC177, ACTL6B,
SEZ6L2, VPS53, AP1G2, CLSTN1, GPR158, PPP1R3E, KSR2, ZNF605, FAM171A2, CLVS2, RABL2A, SPIRE2, SEZ6, NMNAT2, KCNC1, KCNAB3, SHF, PAK5, CCDC183-AS1, WSCD2, ZNF785, RNF112, CCNP, SYT4, SLC12A5,
RPAP2, GABRD, UNC13A, RGS17, CPT1C, LRRC45, MADD, ZNF248, BRSK2, TRIM9, SS18L1, ZNF382, ATP2B2, QTRT1, ATP8A2, FGF17, STRCP1, PCDHA5, ZNF133, L3MBTL1, VSX1, KCNA1, CAMK4, QSOX2, CHRD,
GPR61, MEN1, KIAA0513, ABCC8, KIAA0087, PSD3, FBXO16, TDRP, TRIM67, CDH22, TMEM145, PCDHA10, NRXN2, ELAVL3, STX1B, BSN, PHEX-AS1, SLC35B4, BEGAIN, GALNT9, CADM3, GRIK2, CACNG2, RIT2, TARBP2,
CAMKK2, CDH18, MIR600HG, GOLGA8A, SLC35F4, SLC35F3, ADGRL1, PRRT3, PVALEF, PLEKHD1, CHN2, GRM1, ZNF37A, PAX6, SRRM4, BRICD5, KCTD6, PKD1, CRMP1, RUSF1, CNTN6, SCN2A, GPR137C, STOX2, SYT12,
TMEM63C, ARFGEF3, SH3GL2, NOXA1, ADD2, ZNF528, GRID2IP, ZNF606, SYT7, TTBK1, TMEM229B, KCNQ2, RING1, CERS5, COQ4, AKAIN1, RBM10, TMEM175, ZNF418, CCDC175, C20orf204, CIRBP, CUL7, MTCL2, IQSEC3,
RNF144A, TIAM1, CACNA1A, PAXIP1-DT, PCDHA1, ANKS6, ARVCF, OR1F1, RALGPS1, CROCCP2, FCSK, FSTL5, RHBDL1, ATN1, SYT2, KCNK9, MCF2L, CACNB4, TMEM151B, PRRC2B, TARBP1, SYNGR1, MTMR4, ADAM11, RTN4R,
GLCE, CAMK2B, CA10, DIRAS2, SMCR5, PRMT7, ZIC4, PRKCZ, CADM1, PRKCZ-AS1, BRF1, PHYHIP, RIPPLY2, ZNF74, ZNF551, LINC01567, FAM131B, GRM4, SAMD14, CLUL1, NPTX1, ZNF721, KLHL3, ZNF30, YPEL4
